# GO0034101 erythrocyte homeostasis

Organism: Mus musculus
Source: miEAA, miRWalk GO mature

microRNAs (4):
- mmu-miR-181a-5p
- mmu-miR-24-3p
- mmu-miR-30e-5p
- mmu-miR-34b-5p
